# thioredoxin peroxidase activity

Organism: Candida parapsilosis CDC317
Source: Gene Ontology annotations
Aspect: molecular function
Evidence codes: IEA electronic annotation

Catalysis of the reaction: [thioredoxin]-dithiol + H2O2 = [thioredoxin]-disulfide + H2O.

Genes annotated directly: enables, IEA (4):
- AHP2 (Ahp2p)
- CPAR2_402640 (peroxiredoxin family protein)
- CPAR2_603150 (glutathione peroxidase)
- TRP99 (Trp99p)

Identifier: GO:0008379
Synonyms: thiol peroxidase activity; TPx activity; TrxPx activity
Parent terms: is a thioredoxin-dependent peroxiredoxin activity
